# reproductive system development

Organism: Homo sapiens
Source: miEAA, miRPathDB GO Biological process mature

microRNAs (66):
- hsa-miR-518c-3p
- hsa-miR-29c-3p
- hsa-miR-125b-5p
- hsa-miR-199a-3p
- hsa-miR-548d-3p
- hsa-miR-200c-3p
- hsa-miR-548bb-3p
- hsa-miR-22-3p
- hsa-miR-133b
- hsa-miR-451a
- hsa-miR-182-5p
- hsa-miR-18a-5p
- hsa-miR-101-3p
- hsa-miR-548h-3p
- hsa-miR-128-3p
- hsa-miR-29b-3p
- hsa-miR-138-5p
- hsa-miR-181b-5p
- hsa-miR-27b-3p
- hsa-miR-184
- hsa-miR-221-3p
- hsa-miR-668-3p
- hsa-miR-200b-3p
- hsa-miR-365a-3p
- hsa-miR-222-3p
- hsa-miR-34a-3p
- hsa-miR-96-5p
- hsa-miR-574-3p
- hsa-miR-206
- hsa-miR-29a-3p
- hsa-miR-34c-5p
- hsa-miR-146a-5p
- hsa-miR-143-3p
- hsa-miR-23a-3p
- hsa-miR-199a-5p
- hsa-miR-153-3p
- hsa-miR-140-5p
- hsa-miR-181a-5p
- hsa-miR-429
- hsa-miR-145-5p
- hsa-miR-378a-3p
- hsa-miR-205-5p
- hsa-miR-196b-5p
- hsa-miR-9-3p
- hsa-miR-34a-5p
- hsa-miR-448
- hsa-miR-125a-5p
- hsa-miR-204-5p
- hsa-miR-126-3p
- hsa-miR-424-5p
- hsa-miR-185-5p
- hsa-miR-135a-5p
- hsa-miR-155-5p
- hsa-miR-548ac
- hsa-miR-21-5p
- hsa-miR-494-3p
- hsa-miR-27a-3p
- hsa-miR-200a-3p
- hsa-miR-561-3p
- hsa-miR-214-3p
- hsa-miR-218-5p
- hsa-miR-144-3p
- hsa-miR-604
- hsa-miR-203a-3p
- hsa-miR-9-5p
- hsa-miR-548z
